# ZNF692 (zinc finger protein 692)

Organism: Homo sapiens
Source: ChEA3 tissue library, fibroblast
Content: genes co-expressed with the factor in samples of this tissue

Co-expressed genes (300):
RHOT2, KLHL17, ANAPC2, CENPT, NEURL4, SNRNP70, HDAC10, MAN2C1, ACADVL, LENG8, KAT2A, ARFGAP1, TRABD, SLC75A1, FAM193B, PDCD11, TMEM259, GTF2H4, PILRB, WDR6, TAF1C, VARS1, MAPK8IP3, KIFC2, ACIN1,
MTA1, PTOV1, DDX11, SH3GLB2, MOGS, CLASRP, GRK2, CPSF7, NDOR1, TRMT1, CLK2, TMEM94, E2F4, CPSF1, CDH24, ATP13A1, ZDHHC8, ATXN2L, SRRM2, SRRT, DCTN1, SGSM2, TYK2, LZTR1, C15orf62,
ILF3, FBXL6, GCN1, BSG, GPS1, CCAR2, REPIN1, PCNX3, DDX39B, INPPL1, SYMPK, LRCH4, DHX34, PTPRF, KLC2, SLC25A39, SCRIB, CEP131, DLG4, LIME1, NOL6, PGGHG, SKIC2, GDI1, CAD,
PCDHB15, MIIP, MINK1, DHX38, PLCG1, TEX14BP, NECTIN2, EWSR1, TELO2, FLOT2, TRAF4, SF3A2, KMT2B, INTS11, CDK10, MIGA2, DCAF15, PBX2, PYGO2, TAB1, STRN4, EPS8L2, FLII, U2AF2, GANAB,
SCAP, SGSM3, ZMIZ2, PPP1R12C, EDC4, SPINDOC, EEF1G, CCNL2, AKAP8L, FTSJ3, CXXC1, HGS, TRIM28, SLC26A6, HSF1, ADAM15, CYP2D8P, CAPN15, SLC39A1, NBEAL2, DGCR2, NOP2, CHERP, SNAPC4, CDK5RAP3,
POLRMT, PPP6R1, TMEM198, GIGYF1, SCYL1, PRRC2A, RECQL4, ADCY6, PSMD3, PES1, PTBP1, TOP3B, AGAP3, ACAP3, MZF1, DUS1L, ZNF512B, ENGASE, CHTF18, SEC24C, MEN1, STARD3, SAFB, BAG6, RHBDF1,
CNOT3, PRKCSH, TRAF7, UBA1, NLGN2, IMPDH2, ATP13A2, MIB2, NOC2L, RP11-22B23.1, PPP1R16A, CLUH, MMS19, DENND4B, PAF1, MED24, ARVCF, ZBTB12, ATAD3B, INO80E, GPR137, NSUN5P1, NACC1, MED25, USP20,
PLD3, MFSD12, BAX, SF1, UBALD1, TMEM86B, MYBBP1A, ULK1, SMG5, ABCC5, SUN1, EIF4G1, MAPK12, LRRC45, RARRES2P4, AF146191.1, RNF167, AIMP1P2, USF2, IGSF8, POLD1, SYNGAP1, GPAA1, RAVER1, ARHGEF10L,
RPL7A, CHTF8, MDC1, SLC4A2, RP3-355L5.3, USP19, PLXNB2, DOCK6, CDC37, CDC34, RPL18, PTPA, POLG, PNPLA6, TSPAN17, RXRB, HMG20B, BOP1, ZFTRAF1, FBXL19, AAMP, TMED9, SMARCB1, INTS1, TCF3,
ACTR1B, TRAP1, VARS2, ITM2C, AUP1, SGTA, BAHD1, PFN1, GLYR1, PPP1R26, NPDC1, XAB2, PIDD1, ARHGEF1, PLXNB1, TAF4, NCKIPSD, STUB1, TNK2, SLC39A7, DOK3, SPEG, MTMR9LP, AC093838.4, STK25,
LLGL1, MEGF8, FAAH, PNKP, BLMH, DGKZ, ERCC2, CEP170B, CCDC86, VAV2, TAF6, ABCA3, MAP3K11, STIP1, CLSTN1, SF3B4, TMEM184B, ELAC2, AGRN, OS9, PYCR2, FASTK, TRAPPC14, ATXN7L3, DAG1,
FBXO2, SH2B1, RTEL1-TNFRSF6B, CSNK1G2, RNF31, RTEL1, ACBD4, CELSR2, PRR22, PPRC1, ARAP1, MAST2, PELP1, ATP1A1, AGPAT1, RBM42, PLCB3, DBN1, COQ8B, SLC9A5, PCBP4, EPHB4, SLC25A29, CEACAMP11, ARHGAP4
